GO Biological Process Annotations 2025
Organism: Homo sapiens
Source: Harmonizome
curated annotations of genes with biological processes

regulation of chaperone-mediated protein complex assembly: STUB1
  Any process that modulates the frequency, rate, or extent of chaperone-mediated protein complex assembly. Chaperone-mediated protein complex assembly is the aggregation, arrangement and bonding together of a set of components to form a protein complex, mediated by chaperone molecules that do not form part of the finished complex. (Gene Ontology, GO_0090034)
medium-chain fatty acid biosynthetic process: ABHD1, ABHD2, ABHD3, ACOT7, OLAH, OXSM
  The chemical reactions and pathways resulting in the formation of any fatty acid with a chain length of between C6 and C12. (Gene Ontology, GO_0051792)
calcium-independent cell-matrix adhesion: ITGB1, PKD1, VWA2
  The binding of a cell to the extracellular matrix via adhesion molecules that do not require the presence of calcium for the interaction. (Gene Ontology, GO_0007161)
barbed-end actin filament uncapping: CARMIL1
  The removal of capping protein from the barbed (or plus) end of actin filaments to free the ends for addition, exchange or removal of further actin subunits. (Gene Ontology, GO_0051638)
box H/ACA sno(s)RNA processing: DKC1, PARN
galanin-activated signaling pathway: GALR2, GALR3
cell-cell adhesion mediated by integrin: ADAM9, ITGA4, ITGB1, NPNT, PLPP3, VCAM1
  The attachment of one cell to another cell via an integrin, a heterodimeric adhesion receptor formed by the non-covalent association of particular alpha and beta subunits. (Gene Ontology, GO_0033631)
septin ring organization: ANLN, RTKN
  Control of the formation, spatial distribution, and breakdown of the septin ring. (Gene Ontology, GO_0031106)
protein insertion into mitochondrial membrane: BCS1L, COX18, MAIP1, MOAP1, OXA1L, TMEM126A
  The process that results in the incorporation of a protein into a mitochondrial membrane. (Gene Ontology, GO_0051204)
bud dilation involved in lung branching: BMP4
  The process in which a bud in the lung increases radially. (Gene Ontology, GO_0060503)
intermicrovillar adhesion: CDHR2, CDHR5
regulation of telomeric D-loop disassembly: POT1, TERF1, TERF2
negative regulation of phospholipid biosynthetic process: ABCA2, PDGFA, PDGFB
  Any process that stops, prevents, or reduces the frequency, rate or extent of the chemical reactions and pathways resulting in the formation of phospholipids. (Gene Ontology, GO_0071072)
mitochondrial mRNA polyadenylation: PNPT1
  The enzymatic addition of a sequence of 40-60 adenylyl residues at the 3' end of a eukaryotic mitochondrial mRNA primary transcript. Mitochondria contain both stabilizing and destabilizing poly(A) tails. (Gene Ontology, GO_0097222)
positive regulation of gap junction assembly: ACE2, AGXT, CAV1, CNTNAP2, IRX3, TBX5
  Any process that activates or increases the frequency, rate or extent of gap junction assembly. (Gene Ontology, GO_1903598)
ATP generation from poly-ADP-D-ribose: NMNAT1, NUDT5, PARG, PARP1
actin filament branching: CORO1B
  The formation of daughter actin filament branches at an angle on the sides of preexisting mother filaments. (Gene Ontology, GO_0090135)
carnitine metabolic process, CoA-linked: ACADL, ACADM, CRAT
  The chemical reactions and pathways involving carnitine, where metabolism is linked to CoA. (Gene Ontology, GO_0019254)
pseudopodium organization: RAB25
  A process that is carried out at the cellular level which results in the assembly, arrangement of constituent parts, or disassembly of a pseudopodium, a temporary protrusion or retractile process of a cell, associated with cellular movement. (Gene Ontology, GO_0031268)
plasma membrane raft localization: PTPRC
monounsaturated fatty acid biosynthetic process: SCD
natural killer cell chemotaxis: CLSTN1, PIK3CG, XCL1
  The directed movement of a natural killer cell guided by a specific chemical concentration gradient. Movement may be towards a higher concentration (positive chemotaxis) or towards a lower concentration (negative chemotaxis). (Gene Ontology, GO_0035747)
regulation of mitochondrial DNA metabolic process: METTL4, MPV17, STOX1
  Any process that modulates the frequency, rate or extent of mitochondrial DNA metabolic process. (Gene Ontology, GO_1901858)
creatine transmembrane transport: SLC16A12, SLC16A9, SLC6A13, SLC6A8
  The directed movement of creatine across a membrane. (Gene Ontology, GO_1902598)
pyrimidine dimer repair: CRY2, SIRT1
  The repair of UV-induced T-T, C-T and C-C dimers. (Gene Ontology, GO_0006290)
protein localization to nuclear pore: NUTF2
  A process in which a protein is transported to, or maintained in, a nuclear pore. (Gene Ontology, GO_0090204)
response to DNA damage checkpoint signaling: APAF1, EME1, FBH1, MUS81, SLX4, SMC1A
  A process that acts directly to delay or stop progression through the cell cycle in response to signals generated as a result of DNA damage checkpoint signaling; contributes to a DNA damage checkpoint. (Gene Ontology, GO_0072423)
positive regulation of SNARE complex assembly: SNCA
  Any process that increases the frequency, rate or extent of assembly of the SNARE complex. The SNARE complex is a protein complex involved in membrane fusion; a stable ternary complex consisting of a four-helix bundle, usually formed from one R-SNARE and three Q-SNAREs with an ionic layer sandwiched between hydrophobic layers. (Gene Ontology, GO_0035543)
thiamine transmembrane transport: SLC19A2, SLC19A3, SLC22A1, SLC22A2, SLC25A19, SLC44A4
  The directed movement of thiamine across a membrane into, out of or within a cell, or between cells, by means of some agent such as a transporter or pore. Thiamine is vitamin B1, a water soluble vitamin present in fresh vegetables and meats, especially liver. (Gene Ontology, GO_0071934)
mitochondrial translational elongation: GFM1, GFM2, MRPL44, TSFM, TUFM
  The successive addition of amino acid residues to a nascent polypeptide chain during protein biosynthesis in a mitochondrion. (Gene Ontology, GO_0070125)
